# PMC9301135-DataSheet1.xlsx-down Matrisome Genes TF pert-Unnamed 2

Organism: Homo sapiens
Source: Enrichr library Rummagene signatures
Set type: gene sets mined from supplementary tables of open-access papers
Resource: https://rummagene.com/

Labelled down (30):
BMP10 BMP8A BMP8B CCL18 CCL24 CCL3 CCL3L1 CCL3L3 CCL4 CCL4L1 CCL4L2 CXCL1 CXCL10 CXCL2 CXCL3 FBLN2 FGF4 HHIP IBSP IGFBP5 IGSF10 IL1B LAMC2 P4HTM SERPINA11
SLIT1 THBS1 TINAG TNXA TNXB

Study: PMC9301135
